Organism: Mus musculus
Source: MSigDB 2026.2.Mm, Mammalian Phenotype Ontology

Members (7):
- Chtop (chromatin target of PRMT1)
- Foxf1 (forkhead box F1)
- Fras1 (Fraser extracellular matrix complex subunit 1)
- Frem1 (Fras1 related extracellular matrix protein 1)
- Itga8 (integrin alpha 8)
- Mks1 (MKS transition zone complex subunit 1)
- Unk (unkempt family zinc finger)

Set: MP_FUSED_RIGHT_LUNG_LOBES
complete or partial fusion of the right lung lobes, indicative of defective lobar septation during embryonic lung development
Exact source: MP:0010977
